Disease: congenital secretory sodium diarrhea 8
Species: Homo sapiens
Database: Rat Genome Database disease ontology annotations
Description: A secretory diarrhea that has material basis in homozygous or compound heterozygous mutation in the SLC9A3 gene on chromosome 5p15.
Identifier: DOID:0060777
Synonyms: congenital sodium diarrhea; CSD; DIAR8; SLC9A3-RELATED CONDITION
Parent terms: is a secretory diarrhea; is a autosomal recessive disease; is a congenital diarrhea
Evidence codes: IAGP association of genotype and phenotype

Genes annotated directly (1):
- SLC9A3 (solute carrier family 9 member A3): IAGP from ClinVar; IAGP from OMIM; IAGP from ClinVar PMID:16199547; 2 more
